CTD Gene-Disease Associations
Organism: Homo sapiens
Source: Harmonizome
Disease-gene interactions from manually curated literature

Helicobacter Infections: PTPRZ1, CDKN1B, TFRC, CDH1, IFNGR1, IFNG
HIGH DENSITY LIPOPROTEIN CHOLESTEROL LEVEL QUANTITATIVE TRAIT LOCUS 1: HDLCQ1
Pituitary Hormone Deficiency, Combined, 2: LHX3, POU1F1, PROP1
Distal Myopathies: TTN, MATR3, HNRNPA1, MYH7
Anal sphincter dysplasia: ASDP
Short QT Syndrome 2: KCNQ1
Maturity-Onset Diabetes Of The Young, Type 9: PAX4
Diamond-Blackfan Anemia 4: RPS17
Huntington Disease-Like 3: HDL3
Pontocerebellar Hypoplasia Type 3: CLAM
  NT MGI. (Human Disease Ontology, DOID_0060272)
Thyroid Dyshormonogenesis 3: TG
Hyper-IgM Immunodeficiency Syndrome: AICDA, UNG, CD40
Deafness, Autosomal Recessive 47: DFNB47
Parkinsonism, early onset with mental retardation: RAB39B
Aneurysm, Intracranial Berry, 9: ANIB9
Progressive Familial Heart Block, Type Ib: HBN1, TRPM4
Myeloproliferative Syndrome, Transient: TAM
Diabetes Mellitus, Insulin-Dependent, 22: CCR5
Cardiomyopathy, Familial Hypertrophic, 3: TPM1
Gaze Palsy, Familial Horizontal, with Progressive Scoliosis: ROBO3
MITOCHONDRIAL DNA DEPLETION SYNDROME 6 (HEPATOCEREBRAL TYPE): MPV17
Boomerang dysplasia: FLNB
  OMIM mapping confirmed by DO. [SN]. (Human Disease Ontology, DOID_0050680)
Heterotaxy Syndrome: CRIPTO, ACVR2B, LEFTY2
Carbamoyl-Phosphate Synthase I Deficiency Disease: CPS1
Candidiasis, Familial, 3: CANDN1
Cone-Rod Dystrophy 8: CORD8
Cardiomyopathy, Familial Restrictive, 1: TNNI3
Systemic Vasculitis: HMGB1
Atrial Fibrillation, Familial, 7: KCNA5
Aortic Aneurysm, Familial Thoracic 2: AAT2
